# DMRT2 (doublesex and mab-3 related transcription factor 2)

Organism: Homo sapiens
Source: ChEA3 tissue library, osteoblast
Content: genes co-expressed with the factor in samples of this tissue

Co-expressed genes (300):
RP11-46D6.4, SNRPEP2, PHF5AP1, RP11-134F2.7, PSG10P, GATA2, RP11-461G12.2, ATP5F1EP2, MRPS36P1, SSTR1, RSPO4, MTCO1P2, STK24P1, PSG8, AC009065.1, RP11-805F19.4, RP11-831H9.11, NOP56P1, DLL4, RPL39P5, HSP90AA6P, CTD-2410N18.5, SINHCAFP3, MT1B, TERT,
RP11-169K16.8, OR1A2, RCC2P5, LGMNP1, RP11-325O24.5, GOT2P3, RPSAP63, PSG11, RPSAP53, GLRXP3, EIF2S2P4, NRBF2P1, TRHDE, SNRPGP2, RPS15P5, TBX2, EEF1A1P1, RP11-159J3.1, RP11-815N9.2, RPL12P26, AC018738.2, TRNP1, PSG6, PSG5, ISL1,
RP11-302M6.4, PSG7, RPL26P3, GOT2P2, KRT8P18, EIF4A1P4, PSG4, TMEM252, RP11-64K7.1, FAM167A, RPL3P2, DNAJA1P2, CTD-2545G14.7, CNN2P1, LCE2A, SST, SLC25A5P1, PSG9, LYPD3, REN, ZNF536, TBX3, HNRNPA1P26, RAD51L3-RFFL, KRT19P1,
RP11-158N24.1, NPM1P40, AL021546.6, MT1X, CTA-351J1.1, TMA16P1, AC016739.2, HSPA9P1, UCN2, HNRNPA1P69, TMED10P2, PCDH8, FRMD3, CPXCR1, HMGB1P42, TRAT1, RP11-333A23.2, MT1M, EEF1A1P36, SUCLA2P1, CCDC71L, ANKRD19P, SPHKAP, WTAPP1, ID1,
RP11-45H22.1, RP11-345J13.1, RPS3AP39, HOXC11, YBX1P6, NACA3P, SERPINH1P1, TFAP2A, LRRC38, RPL23AP97, HOXD12, EEF1A1P10, AC007919.18, HMGA1P1, RP11-274E7.2, EIF4EP3, TOR4A, ACKR4, ADRA1D, LA16C-3G11.7, FAM86GP, SLC35F3, PSPC1P2, CYCSP39, RPSAP48,
PSMC1P2, PROB1, IL17RA, RP11-107F6.4, POTEJ, MMP1, NPM1P23, AVP, CASP3P1, MIMS3P, NDUFB11P1, RP1-232L24.2, RPS26P56, TRBV11-3, ABHD17AP9, CBX1P4, CTD-2533G20.1, LCE2B, LINC00265-3P, OR10G5P, PRR13P4, RP11-170N16.1, RP11-434D2.11, RP11-583F24.6, RP11-598O12.1,
RP5-984P4.1, RPL12P48, RPL21P47, RPL30P10, RPL35AP15, SAPCD2P2, TMEM161BP1, ZNF92P2, HNRNPA1P2, HNRNPCL4, C2orf69P2, CHCHD3P2, HSPD1P15, KB-1090H4.2, AKR1B1P7, RP11-466J24.1, RP11-424C20.2, GAL, DYNLL1P6, RP11-262M14.2, RP11-451F20.1, EEF1A1P4, PTBP1P, CH17-385C13.2, CH17-12M21.1,
RPS8P10, ACTBP9, CTC-360G5.8, CTD-2073O6.1, GPX1P2, KYNUP1, RP3-337H4.6, NOG, RP11-983G14.3, VAT1L, MEMO1P3, RP11-18B16.1, CTD-2140B24.4, TLNRD1, NOP56P3, BMPR1AP2, MSMP, HOMER3, PSG3, DOCK2, OGFR, RP11-195C7.2, DDIT4L, RPL5P8, PARP4P2,
RP11-79P5.10, CNN2P4, PRLR, RP11-8J23.1, RPS16P8, LTO1, RPS26P43, ZDHHC23, IVL, AC002069.5, HELZ2, SUPT16HP1, RPL18AP16, RPL36A-HNRNPH2, CH17-478G19.2, CGA, CRISP3, MTND1P35, IQCJ-SCHIP1, SLX1B, EIF4BP2, TBX5, RP13-88F20.1, RPL21P127, OR1L3,
EEF1A1P14, HIC1, ATP5PDP1, RP11-564A8.4, RP11-385M4.3, GPR4, SNX19P2, CIDEB, RP11-77K12.1, LLFOS-48D6.2, RPSAP23, FAM110A, KB-1683C8.1, RP4-612B15.2, HBD, PRSS1, RP11-1029M24.1, RP11-175E9.2, RP4-595K12.1, COL7A1, AC002310.13, RP4-641G12.4, MAGEC2, CUL1P1, EEF1GP1,
CTD-2574D22.6, HMGB1P47, ACTBP2, REXO1, AC096579.13, RPL15P20, OLFM4, RP11-174O3.1, RP11-457D20.1, CAMK2N1, FYB1, CPXM2, CTSL3P, C1QTNF4, IL4I1, RP11-1035H13.3, HOXD13, HNRNPKP2, TBX4, EEF1A1P17, RP1-203P18.1, TFPI2, MMP3, FGF23, EEF1A1P19,
NT5C3AP1, GRIN2D, HBZP1, PPP1R2C, AC037459.4, RNASEK-C17orf49, TSPY5P, GYG1P3, PRKG2, MT1H, SIRPAP1, CHRM2, CTD-2054N24.1, LDHAP3, RP11-655B23.1, RAB4B-EGLN2, AC019097.7, AC091654.7, SDCBP2, SALL1, ACTG1P21, CIMIP2A, CSF3, CTC-232H10.1, RP11-317N8.4
